# AKR1C3

Organism: Homo sapiens
Source: Harmonizome dataset Pathway Commons Protein-Protein Interactions
Set type: interacting protein
Association: protein-protein associations from low-throughput or high-throughput protein-protein interaction data
Measurement: association by data aggregation

aldo-keto reductase family 1, member C3. This gene encodes a member of the aldo/keto reductase superfamily, which consists of more than 40 known enzymes and proteins. These enzymes catalyze the conversion of aldehydes and ketones to their corresponding alcohols by utilizing NADH and/or NADPH as cofactors. The enzymes display overlapping but distinct substrate specificity. This enzyme catalyzes the reduction of prostaglandin (PG) D2, PGH2 and phenanthrenequinone (PQ), and the oxidation of 9alpha,11beta-PGF2 to PGD2. It may play an important role in the pathogenesis of allergic diseases such as asthma, and may also have a role in controlling cell growth and/or differentiation. This gene shares high sequence identity with three other gene members and is clustered with those three genes at chromosome 10p15-p14. Three transcript variants encoding different isoforms have been found for this gene. [provided by RefSeq, Dec 2011] (NCBI Entrez Gene Database, 8644)

Genes (10):
ACIN1, HNF1A, HNF4A, LRIF1, MAGEA11, RBP2, RIF1, UBC, UBE2W, ZHX1

Link: http://www.ncbi.nlm.nih.gov/gene/8644
